# histamine uptake (GO:0051615)

Organism: Homo sapiens
Source: miEAA, GO Annotations indirect mature

microRNAs (67):
- hsa-miR-30c-1-3p
- hsa-miR-9-5p
- hsa-miR-6799-5p
- hsa-miR-4753-3p
- hsa-miR-515-5p
- hsa-miR-4722-5p
- hsa-miR-4756-5p
- hsa-miR-1272
- hsa-miR-4494
- hsa-miR-23a-5p
- hsa-miR-3689c
- hsa-miR-6893-5p
- hsa-miR-1322
- hsa-miR-7160-5p
- hsa-miR-4291
- hsa-miR-4478
- hsa-miR-940
- hsa-miR-431-5p
- hsa-miR-545-3p
- hsa-miR-7106-5p
- hsa-miR-1273h-5p
- hsa-miR-6839-3p
- hsa-miR-30c-2-3p
- hsa-miR-519e-5p
- hsa-miR-4330
- hsa-miR-6507-5p
- hsa-miR-4507
- hsa-miR-3929
- hsa-miR-5695
- hsa-miR-3689a-3p
- hsa-miR-3122
- hsa-miR-4728-5p
- hsa-miR-6779-5p
- hsa-miR-450a-1-3p
- hsa-miR-6883-5p
- hsa-miR-1321
- hsa-miR-30b-3p
- hsa-miR-3689b-3p
- hsa-miR-124-3p
- hsa-miR-1827
- hsa-miR-23b-5p
- hsa-miR-6780a-5p
- hsa-miR-4768-3p
- hsa-miR-4739
- hsa-miR-6808-5p
- hsa-miR-3913-5p
- hsa-miR-6513-5p
- hsa-miR-499b-5p
- hsa-miR-6785-5p
- hsa-miR-4649-3p
- hsa-miR-548al
- hsa-miR-130b-5p
- hsa-miR-3940-5p
- hsa-miR-887-5p
- hsa-miR-6788-5p
- hsa-miR-24-3p
- hsa-miR-383-3p
- hsa-miR-149-3p
- hsa-miR-519d-5p
- hsa-miR-452-3p
- hsa-miR-148b-3p
- hsa-miR-147a
- hsa-miR-4639-5p
- hsa-miR-335-5p
- hsa-miR-665
- hsa-miR-4445-3p
- hsa-miR-4639-3p
